Organism: Xenopus laevis
Source: Gene Ontology annotations
Aspect: molecular function
Evidence codes: IEA electronic annotation

Genes annotated directly (1):
- lrpap1.L: enables, IEA

GO term: receptor antagonist activity
The activity of a gene product that interacts with a receptor to decrease the ability of the receptor agonist to bind and activate the receptor.
Identifier: GO:0048019
Parent terms: is a signaling receptor inhibitor activity
